Organism: Homo sapiens
Source: ENCODE eCLIP, as collected in the RBP Gene Set Collection v1.0
Content: genes whose RNA carries reproducible eCLIP peaks of the protein in the named cell line

Bound RNAs (1511):
NDUFV2, LINC00174, ZHX2, MTDH, SLC25A33, EPS8L2, CFLAR, TBC1D16, CHD9, AFF4, ENPP1, WDR45B, MARK3, KDM3A, CRTC1, SCAF8, ATL2, ZNF146, ANKRD17, ZNF346, MAPK1, HMGA2, KTN1, CHPT1, PGM1,
LINC00115, DENND6A, LGR4, THAP9-AS1, ZNF8-ERVK3-1, KMT2B, TCF7L2, MLH1, MDM2, APOB, SCARB1, RAB11FIP3, UGDH, RP2, SEC31A, ZNF133, IPO7, FTX, CAB39, USP7, PRAG1, NCOA3, PTP4A1, STK38, FCGRT,
XRCC6, ADNP, CCT3, CNN3, FIRRE, DMAC2L, CALCRL-AS1, TPD52L2, BAZ1A, LPIN2, RASA2, MAP3K2, ABHD18, NCOA2, RFWD3, PRMT7, ATF7IP2, MSH6, RILPL1, TRMT11, ZNF444, PDS5A, MORF4L1, CRK, ASGR2,
UGDH-AS1, GRK2, ZNF493, MRPL20-DT, LRRC8D, BIRC6, NARS2, TMEM97, MLXIPL, NR2F6, PHF14, CTSA, QSER1, PWP1, RPRD1A, PPP3CC, TBC1D22A, SACK1D, CAMK2N1, PARD3, RPL7L1, SEPTIN7, STIM1, RELN, HIPK3,
GUSB, AKR1C1, PKP4, PARD6B, RNF114, MREG, PHAF1, NOL4L, LRRC47, AKNAD1, R3HDM4, TRPV1, KAT14, WARS2-AS1, PRKRIP1, TFDP2, C8orf44-SGK3, APOH, ZFPM1, MTA3, C22orf39, RCC1, KLHL8, EPN2, SRSF4,
DNM2, IP6K1, SUZ12, TRAM1, NUP155, ANKHD1-EIF4EBP3, LARP4, TASOR2, PRPF40A, CTBP1, AP1G1, NBR2, KANSL1, ELOVL6, IQCB1, POLA2, UBE2Z, NME1-NME2, ANPEP, EFTUD2, RBSN, NSRP1, MIR1273C, RBM39, ORC2,
SERINC5, CHEK2, Metazoa_SRP, ARID3A, HOOK3, CD276, IGF2BP2, SERPINF2, KDM5C, SPECC1L, RPS6KB1, EGFL8, ARHGEF18, STAM, HELZ, AKAP8, C11orf58, SRP54, CTCF, RALGAPB, SMYD3, P4HA1, DHRS3, CHIC2, TICRR,
HAPSTR1, PIGL, SMAD5, NDUFS1, RBP4, PPP6R2, SMO, ANAPC5, SREBF1, MAP4K4, KMT5B, SLC35D2, PTK2, SMPD4, CDC7, SHLD2, FBXO31, HNF4A-AS1, RAB10, KANSL2, MCM3AP, EXOC3L4, PHRF1, SEC23A, RNF43,
PARN, KDM4A, MSL2, RABEP2, SPAG9, MRPL45, ATP6V0D1-DT, LUC7L3, RINT1, SNAI3-AS1, CAPN15, CDK12, CLCC1, TGIF2-RAB5IF, SFI1, KMT2E, INS-IGF2, MARK4, RNF34, UBE2G2, PIP4K2B, SIL1, COL27A1, CRYL1, NPIPA1,
ZNRF3, CMIP, EIF2AK3, KPNB1, ZFAND2A, ASB3, ZMYM1, CHD8, BMPR2, DPY30, SEPTIN7P13, CBFA2T2, COPA, GNG7, RPS8, SEMA4G, ZNRF1, MPV17L, RBM6, ENOSF1, NME2, IFNAR2-IL10RB, PRR4, EIF4G3, UBE2V2,
MIR3142HG, AFG3L2, EVA1A, MGAT5, NCBP2, TAS2R14, NUP54, NKD1, URGCP, PUS10, KYAT1, RIPK1, ZFR, ABCF1, PEG3, CEP20, TTC39B, BCL7C, YTHDF3, CD74, CCT8, NDST1, TTC9C, TBC1D4, ABCC6,
NPTXR, PYM1, INTU, MSH5, ZNF670-ZNF695, RIF1, LRIG2, CHD6, PPM1H, ZNF580, WNK2, SIPA1L1, ZNF148, COBLL1, SMG1P1, RBM26, KAT8, RSBN1L, PRORP, GORASP2, CNOT1, SANBR, PLEKHA7, SPATS2L, RCOR1,
CTDSPL, PSMD12, CYB5R3, HIBADH, ASB16-AS1, PTBP3, AKAP11, ING5, KIAA1958, LCOR, AGRN, HPN, EEF1AKMT2, LIN28B, TGFBR3, EXO1, PAN3, SPOP, ADAM17, C6orf62, EIPR1, CSE1L, RBX1, SUOX, FUS,
STT3A, PDXDC1, BRCC3, TENT4B, ACSL4, NUP98, NUP160, EGLN1, PCSK6, DAD1, SH3BP2, NASP, SEPTIN9, AMBRA1, MYO1B, PTEN, AK4, PVT1, ITGB5, PHKB, ST7, ZFHX3, RN7SL23P, RSF1, SLMAP,
HIVEP2, WWTR1, ZNF3, KLHL22, RAD23B, ELMOD3, CABIN1, PDIA6, MAGI1, PHKA2, SH3PXD2A, SUN1, RFFL, LRPPRC, GLUD1, PPP1R12C, RRM2, RBM5, ST3GAL6, CNOT6, MPV17, LRP5, PET117, MAU2, C14orf119,
HP1BP3, SH3D19, DAZAP1, AFF1, PDPR2P, ACSF3, CDC42BPA, RBCK1, SLC3A2, TECR, TGFBR2, ZNF581, SUMO2, TMEM164, DLEU2, UBE2R2, DAP3, SRSF10, FAF1, XIAP, RBFOX2, RTN4RL2, FBXW7, DLEU1, LRCH3,
LRP6, CTNND1, FBXO11, GTF3C2, SH2B1, RBPMS, RAB1A, COP1, DHRSX, TMEM14C, CNNM2, BMPR1A, CADM1, DCTN5, ZFAND6, NCAPD2, CHD4, WDR4, STAG3L5P-PVRIG2P-PILRB, ANXA5, POLG2, UMAD1, ARFGEF2, A2M, ZNF638,
ITCH, GABPB1-AS1, SDC2, AGAP1-IT1, PDXK, PPP2R1B, RGS12, PTGES3, NACA, SYVN1, ECHDC1, SRSF11, SFSWAP, FBXL19-AS1, RUNDC1, INTS6, RBMX, ATP7B, GPT2, TAPBP, EGR1, THAP3, PCMT1, BISPR, TJP2,
TK1, RNF213, RPS29, ANKHD1, MAP2K1, MSH5-SAPCD1, GPAM, SLC35F5, URGCP-MRPS24, NAP1L1, EIF3K, ARID1B, FNDC3B, KLHL14, RASSF3, SUPT3H, NEDD4L, RBBP4, LSM2, ZMIZ1, SH3BP4, FBXO36, MFSD12, NEDD8, PARAIL,
HNRNPK, RHBG, POLQ, ADAM9, PANK2, PCBP2, SFXN2, PTTG1IP, PRICKLE3, BANP, NCKIPSD, ZNF609, ZNRF3-IT1, HECTD1, HELLS, NSD3, PCK2, ABCB10, SPECC1L-ADORA2A, NGLY1, NKRF, PLEKHA5, DNAJC5, GOSR1, COMT,
TGIF2, GPATCH8, QKI, GOLGA4, MICU3, PGPEP1, UGGT1, NSUN2, SOS1, DNA2, ITFG2, POU2F1, TMEM14B, SOCS7, PLD1, TNRC6A, PSME4, POM121, MARCHF6, DLG5, ZNF644, FANCA, TLE1, PAFAH1B1, PRKCZ,
HABP4, PPP1R37, RPE, MTSS1, IMMP2L, ATAD2, BPIFB2, GSR, UBE2G1, AGAP1, HCG18, ZC3H15, DENND4C, FKBP10, CHD1L, ERV3-1, MLLT10, CHFR, TBC1D14, ELP2, LRMDA, ZNF670, ARMH4, FAM171A1, TBL1XR1,
C2orf72, DLG1, LINC01169, IP6K2, CYB5B, PBX3, SRPK1, GATAD2A, ANAPC10, BUD23, NBAS, MSH2, USP39, ANXA4, TPRN, RPS19, KLHDC10, CASTOR3P, SNHG17, NCAPG, DIP2A, ADIPOR2, AP2A2, ALB, KDM5B,
EPC2, ZC3H7A, ACLY, TBC1D23, ZNF605, IARS1, FN3K, VPS54, UCK2, MAPK14, TNRC18, HNRNPL, SLAIN2, PLIN2, AMD1, UCHL5, ZNF639, SLC39A11, TMEM170A, ELF1, WDR33, ANAPC7, BBX, FAM193A, CASC19,
TEX2, TXNDC11, DGUOK, BCL2L1, TYMS, TAOK1, PIGM, PLCB1, MFSD11, ATF2, PRKCA, TRIP12, ABL2, ATAD5, BRK1, GANAB, PRIMPOL, CTSB, ECT2, CLTC, NFATC2IP, EFCAB13-DT, ZCCHC14, D2HGDH, PPIG,
PRRT3-AS1, KIFC3, ZNF714, ARHGAP18, SUCLG2, RNF123, JUP, CFI, LONP1, HNRNPR, CERS4, SSBP4, MED13, RPS6KA3, UBE3A, PPARA, SNRPN, FMC1-LUC7L2, FAF2, MRPL42, GEMIN2, F2, ABTB2, ABI1, SLC38A4-AS1,
CCDC142, TRAP1, SCRN1, ERLEC1, TF, TAF4, SMC5, UBE3D, SNX25, PKM, SLC25A25-AS1, TRIM71, RPS15A, ZNF518A, CUL3, ACIN1, XPO1, GEMIN7, APOL1, PTPRN2, NRIP1, ARPIN-AP3S2, CABLES1, CEP43, TAX1BP1,
ZNF789, PAICS, COL18A1, RBM14-RBM4, TBC1D5, NECTIN2, GBF1, SMG6, NFS1, PECR, CERK, MIR7-1, IGF2BP1, FOXK2, BUB1B, SORL1, EIF6, SYMPK, PRODH2, EIF2AK2, RASGRF2, ALG8, SCAP, SAE1, WWOX,
PINK1-AS, STK4, GUSBP18, SERPINA1, LRRC59, SS18L1, ALOXE3P1, APPBP2, NPAS2, TLK1, MKLN1, FAM157C, NUP50-DT, MAEA, POFUT1, VKORC1L1, ANKRD11, AK3, TTC28, HLF, KDM2A, RPN2, ZNF44, ITIH2, ZMYM4,
SNHG22, DDX39B, PAWR, ALDH18A1, COG3, DIDO1, ZNF684, MBTPS1, TMEM165, RABEPK, E2F3, TNS3, NFE2L2, ATP2A2, ACAT2, SPG7, TEAD4, SRP68, NCOA6, PUM1, ATXN7L1, HGD, PAK2, PSPC1, CNN2,
ZFAND3, CROCCP3, MYO19, GDI2, ETV4, MATR3, PRKRA, PPP4R3A, UBA6-DT, C5orf24, CHAF1A, FAM162A, EIF4A2, RPS3A, RER1, EIF4B, SEPTIN10, ABCA11P, ZIM2, GOLGA3, NPIPB4, TRNAU1AP, DUSP16, HLA-C, ARIH2,
TSLIG1, SDHAF2, ALDH3A2, ABCD3, EXOC6B, SLC13A3, MORC2, LRRC3, SLC29A4, BRIP1, UBAP1, ZNF43, HNRNPH1, ASH1L, PMM2, NAA20, SHCBP1, PPIL2, RAB30-DT, PHYHIPL, PTRH2, PALB2, HNF4A, MGRN1, NOP58,
EIF4G2, LAP3, SPEN, TFB1M, HIBCH, GGT7, TERF2, RAD51B, TRIM26, RHOXF1, UBE2B, STAU1, RALY, GALM, STX18-AS1, RPS10, R3HDM1, LINC02365, NR6A1, DTD1, TEFM, SLC2A14, CTTN, WDR59, CFDP1,
SPRED2, CDC42SE2, PKD1P3, DLC1, UBA1, CS, SLC35E3, SAR1A, QPCTL, MBD5, CCNYL1, MAP4K3, ATAD3A, HNRNPC, EMP2, NUP42, TOMM40, CPSF6, RARS2, AGPS, ACSL3, ST3GAL2, IGF2, PHF3, LINC03006,
BCAM, SPRYD4, TET1, FAM169A, SOBP, POLRMT, NFAT5, TIA1, IQGAP2, TMEM123, HGSNAT, URI1, FOXRED2, AUH, TMEM135, UEVLD, QPRT, ZNF552, ARAP1, COQ4, ARID4B, RAB6A, RN7SL735P, RAD54L, RBL2,
ARHGAP5, PABIR2, ENTPD2, PPAT, ROCK2, RPS6KA1, PTCHD4, MAP4K3-DT, TRPC4AP, CARD10, PTCD3, KIAA1217, SMARCAD1, LINC01348, DNAAF9, WWC2, CFL1, ATAD3B, EHBP1, CLOCK, KLHDC4, YAP1, NLGN4Y, USP47, FAM120B,
CAPZA1, GPBP1, PUM2, MED15, SKA2, DHX9, RPS25, BRWD3, MCF2L, PILRB, GNA12, AKAP1, MVB12A, CDK5RAP2, GTPBP3, MAGI1-IT1, HYOU1, PTPN9, IGSF8, RPS9, CLSTN3, KDM5A, YWHAE, SNURF, PRPSAP1,
ARIH1, LIMK2, SUPT6H, NDUFB1, TRIO, MAP4, AKAP8L, NF1, DENR, KANK1, ANKFY1, PHF10, BTBD2, PRCC, H2AZ2, CHCHD6, SHARPIN, ACACA, SERGEF, NACC2, CD46, HSPD1, RPSA, TULP4, ADGRG6,
WAC, CEACAM1, CPNE1, DAG1, IGDCC3, SEPTIN2, RERE, HERPUD1, YIPF4, GNPAT, ATP5F1A, SIRAL2, MACROD1, ARHGEF1, GLG1, FARS2, ZNF614, PMF1, DNAJC11, EXOC6, PSMB5, MALRD1, TMT1A, RPL22, HADHA,
TMEM230, PDS5B, NPEPPS, RANGAP1, SPIDR, CDK17, MICU1, ZMYND8, PUS1, GLS, UGP2, SOS1-IT1, MACF1, UGGT2, PCLAF, API5, DENND5B, SLC1A5, TOP2A, CEP250, NFIA, MIR34AHG, STK25, L3MBTL4, SORT1,
C2orf42, ZNF138, MYO1E, WDR20, CD2AP, RREB1, CA5A, CLNS1A, FXR2, SMIM14, TBC1D8, NAA15, BSDC1, CYP20A1, HNMT, TAF15, WDR73, RPS10-NUDT3, NPM1, NPLOC4, DSN1, TGOLN2, RSPRY1, WDR12, ACSM3,
SLC25A16, STX8, ZBTB20, A1CF, IQSEC1, MAVS, PHACTR4, SUZ12P1, NT5C3B, CDK6, AFG2A, FNBP4, ARHGAP35, FBXO17, GSE1, PNPLA3, HEATR5A, SRP54-AS1, CDC6, PLCG1, B4GALT5, PCM1, PKN2, PABPC1L, TPT1-AS1,
HDLBP, FBRS, KLHL23, ARHGEF10L, LIN54, LINC03009, PMF1-BGLAP, LMAN2L, ANP32A, HMBOX1, FOXO1, TRIM24, TRRAP, MFN1, CROCCP2, INTS11, GPC3, MCU, SPATS2, STRN3, VAV2, RABGEF1, FMNL2, XRN2, RNF149,
MBTD1, CTDSPL2, AXIN1, INPP5B, ITGAV, TMEM41B, KHDRBS1, ARID2, UBE2D2, PPP4R2, NINL, ZNF91, ERBB3, SLF2, HIRA, DCDC2, GLO1, AK6, LIMD1, ROBO1, SDHAF3, GCFC2, TCF12, IGF2BP3, DIP2A-IT1,
MIA2, PACSIN2, TRIM27, FREM1, ZNF117, ABAT, HISLA, GMDS-DT, ZNF100, ZGPAT, NKAPP1, ASH1L-IT1, SENP6, TMEM106A, PLCXD1, SMAD3-DT, MMACHC, UMPS, JPT1, TAF1D, CRYZL1, ATP11A, ESPN, IFT54, AP3S2,
EXT1, KPNA1, LPP, GRTP1, NUDT3, STARD7, USP13, RPL13A, RBMS1, MED1, MAFK, CALM2, CLASP1, ATRX, ZNF512, NDE1, PDE8A, ATXN2, DOT1L, TXN, DMTN, RALGAPA1, ST7-OT4, NUP43, SOX5,
ASPSCR1, CAD, PDCD5, FKBP3, NHSL1, ASMER1, RNF31, LRRC61, UPF3A, MAGI3, AGFG2, ZNF217, TLK2, CANX, MIR3648-1, SF3B3, USP34, TUT4, SKI, MBNL1, FARP1, HNRNPLL, GK, MOGAT3, KLHL42,
STK39, QRICH1, ZNF8, SUGT1P3, STAT5B, SPINDOC, SHANK2, NDUFA11, STAG1, TMEM91, GMDS, PCBP1-AS1, ATIC, STARD13, CTDNEP1, GOLPH3, GPR107, NSD2, MAGI2, ACBD4, HIPK2, WTAP, AFMID, ARID1A, KDM1A,
EDA, CNOT11, HS2ST1, ENSA, SLC30A6, CDK19, OIP5-AS1, TRIB3, EMC8, SLC47A1, CUX1, EIF4H, ELOVL5, CDC14B, RMND1, C3, TVP23C-CDRT4, PPP4R3B, UBE2K, RANBP9, MEMO1, SAFB2, EML4, MRPL45P2, PTPRG,
FLNB, LIMS1, RAB5C, USP14, BLTP3A, SLC38A10, PHF20, PGS1, R3HDM2, ETS2, BCL2L2-PABPN1, ACOX1, CAPRIN1, FAM222B, AKAP10, NCOR1, PCGF3-AS1, UQCC1, MIR762HG, RAI14, PSMA6, ORC5, ASXL1, MAP3K1, FCHSD2,
PLBD2, OLA1, PTBP1, EVI5, CCAR1, CSNK2A1, USP42, DDT, GDF15, HEPACAM, PIP4K2A, EXOC4, FBXW11, RNF145, SORBS1, LRRC20, MAP3K13, ENDOV, XXYLT1, TOX3, WIPF2, UNK, CPT1A, GIGYF2, ZRANB1,
AMFR, NEDD8-MDP1, SRPK2, SPTBN1, ACSS2, COPE, FNIP1, SNHG20, GLDC, PRRC2B, EIF3L, ATXN2L, LDLR, DCAF8, MTUS1-DT, EARS2, XYLB, ZNF101, SPNS1, AHSG, PSMA3-AS1, NKTR, RACK1, LAMA5, AFG3L1P,
IFNAR2, GET4, CHLSN, SRP9, PRH1, ITPK1, ITPA, TRABD, FGL1, EP300, POLR3E, TIAM2, GRB2, OXR1, POLH, GSPT1, RRBP1, FBXO46, STAG2, SLC11A2, SNHG16, NUDC, FRAS1, KDELR2, NFATC3,
LINC00511, ALDH7A1, ILRUN, DHX15, FARP2, ARFGAP3, CLK1, MIB1, TNFRSF10B, USP31, RBL1, SNX6, KCNQ1OT1, FN1, MUC20-OT1, SEC13, ACAA1, SQSTM1, DCP2, CBX3, PIP5K1A, U2AF2, MTHFD1, CCNY, DDI2,
PROC, G2E3, LUC7L2, EEFSEC, FOXP1, YJU2B, UTRN, CST3, TSPAN14, TEAD1, PDCD6IP, DPH7, USP53, DNMT1, ATP6V1G2-DDX39B, TFPI, DRG2, ZCCHC8, CRCP, OGT, CSNK1A1, GTF2IRD1, TSPAN9, SEC14L1, PTPN4,
JPX, LINC00261, AGFG1, KNOP1, SARNP, B4GAT1-DT, CCDC144NL-AS1, ITPR2, UBE2E3, ZNF121, SLC39A14, PNN, DDX46, DDB2, PPT2-EGFL8, CHN2, TBL1X, BCAR1, QDPR, INSR, PEBP1, FLNA, SETD2, CENATAC, SCAMP4,
CCNB1, NCSTN, HERC4, VEZT, C8orf44, ZNF627, SRCAP, ACSS3, GLRX3, CKAP5, RSL1D1, ZCCHC7, HADHB, PTPRH, DAGLB, SAP130, GPR157, SLC5A6, C14orf93, C20orf96, SMARCC1, CNBP, JMJD1C, LSM14A, UBFD1,
SLC39A9, MSI2, OS9, USO1, ESF1, ADK, CDS2, SREBF2, NUFIP2, ARGLU1, TCFL5, KCMF1, UBXN2A, STX5, CBFB, LATS1, AGAP3, SHB, PCGF5, POR, AARS1, NMT1, GTF2I, NOP16, PIEZO1,
CBX1, ZC4H2, BYSL, NUCKS1, UBAP2, PPP6R3, KCNC3, KLC1, SMPD4BP, ZNF652, GPBP1L1, TIMM50, UBXN4, GNB1, LARP1, HM13, PROCA1, MNAT1, CHEK1, SNTB1, MDM4, PTK7, NBEAL1, SCD, ECH1,
MMADHC-DT, ZNF551, HSD17B12, KCNJ10, RFX7, BTF3L4, ABCC1, UTP20, PCGF3, LPCAT3, DIP2B, HNRNPA3, WDR6, EBP, SNHG14, ZNF721, TM9SF4, FOXO3, UQCRC2, ACADM, RB1CC1, CLASP2, SLC7A6, KDM7A, CCDC88A,
EEF2K, PKNOX1, ZBED4, MTMR12, SLC22A3, DIP2C, FOXN3, RAB3GAP1, UBR5, CELF1, ZCCHC17

RNA-binding protein and cell line: ILF3 HepG2
